EPS8 (Homo sapiens): relations recorded in curated interaction databases

EPS8 interacts with ABI1 (BioGRID/HPRD) [PMID 9010225, 10499589, 11099046, 11524436, 14565974, 35831314]; ACTA1 (HPRD) [PMID 11524436]; ACTB (BioGRID) [PMID 34079125]; ACTC1 (BioGRID) [PMID 30890647]; ADAM22 (BioGRID) [PMID 21988832]; AIMP2 (IntAct/BioGRID/HPRD) [PMID 16189514]; ALDH7A1 (IntAct/BioGRID) [PMID 21988832, 34391775]; AMPD2 (IntAct/BioGRID) [PMID 28514442, 33961781]; ANKRD28 (IntAct/BioGRID) [PMID 24255178]; ARMC1 (BioGRID) [PMID 21988832]; BAIAP2 (IntAct/DIP/BioGRID/HPRD) [PMID 15289329, 16189514, 19564905, 24076653, 24584464, 25416956 and 4 more]; BAIAP2L1 (IntAct/DIP/BioGRID) [PMID 21098279, 22921828]; BCKDK (IntAct/BioGRID) [PMID 21988832]; BICD1 (BioGRID) [PMID 28718761]; BICD2 (BioGRID) [PMID 28718761]; BLOC1S6 (IntAct/BioGRID/HPRD) [PMID 16189514]; BORCS6 (IntAct/BioGRID) [PMID 25416956]; BYSL (IntAct/BioGRID) [PMID 25416956]; C11orf52 (BioGRID) [PMID 34079125]; C19orf25 (IntAct/BioGRID) [PMID 25416956]; C6orf141 (IntAct/BioGRID) [PMID 25814554]; C8orf33 (IntAct/BioGRID) [PMID 21900206]; CASK (IntAct/HPRD) [PMID 16688213]; CBL (IntAct/BioGRID) [PMID 25814554, 27629044]; CCDC85B (IntAct/BioGRID/HPRD) [PMID 16189514].
EPS8 interacts with CD3E (IntAct) [PMID 17617578]; CFTR (IntAct/BioGRID) [PMID 17110338, 36012204]; COPS4 (DIP) [PMID 23314863]; CSNK2B (BioGRID) [PMID 21988832]; CTNNA3 (BioGRID) [PMID 21988832]; CUL1 (DIP) [PMID 23314863]; CXCL2 (BioGRID) [PMID 21988832]; DDB1 (DIP) [PMID 23314863]; DNALI1 (IntAct/BioGRID/HPRD) [PMID 16169070]; DVL1 (BioGRID/HPRD) [PMID 10581192]; EGFR (IntAct/BioGRID/HPRD) [PMID 7532293, 7791787, 11408594, 24658140, 25402006, 31980649 and 1 more]; EPHB2 (IntAct/BioGRID) [PMID 35384245]; ESR1 (IntAct/BioGRID) [PMID 31527615]; ESR2 (BioGRID) [PMID 29509190]; ETFA (BioGRID) [PMID 33961781]; FBXW5 (IntAct/DIP) [PMID 23314863]; FGL1 (IntAct/BioGRID) [PMID 28514442, 33961781]; GOLGA8DP (IntAct) [PMID 25416956]; GOLGA8EP (BioGRID) [PMID 25416956]; GPRC5B (BioGRID) [PMID 33961781]; GPS1 (DIP) [PMID 23314863]; GRB2 (IntAct/BioGRID) [PMID 25416956]; GULP1 (BioGRID) [PMID 21988832]; HNRNPC (IntAct/BioGRID) [PMID 25416956]; HOOK2 (IntAct/BioGRID/HPRD) [PMID 16189514].
EPS8 interacts with HRAS (BioGRID) [PMID 30639242]; IFITM3 (BioGRID) [PMID 34709727]; IGFBP5 (BioGRID) [PMID 33961781]; INPP5J (IntAct/BioGRID) [PMID 25416956]; ITGB1 (IntAct/HPRD) [PMID 12606711]; ITGB3 (IntAct/HPRD) [PMID 12606711]; ITGB5 (IntAct/HPRD) [PMID 12606711]; ITSN2 (BioGRID) [PMID 22449706]; KRAS (BioGRID) [PMID 34079125]; LYRM4 (BioGRID) [PMID 33961781]; MAP1LC3B (IntAct/BioGRID) [PMID 21900206]; MAP3K11 (BioGRID) [PMID 21988832]; MARCKSL1 (BioGRID) [PMID 33961781]; MDC1 (BioGRID) [PMID 22990118]; MEIS2 (BioGRID) [PMID 33961781]; MILR1 (BioGRID) [PMID 33961781]; MND1 (BioGRID) [PMID 33961781]; MRPL20 (IntAct/BioGRID/HPRD) [PMID 16169070]; MYO15A (IntAct/BioGRID/HPRD) [PMID 16169070]; NACC2 (BioGRID) [PMID 21988832]; NFKB2 (IntAct/BioGRID) [PMID 21988832]; NRP1 (BioGRID) [PMID 34709727]; NTRK3 (IntAct/BioGRID) [PMID 35384245]; NUPR1 (BioGRID) [PMID 32780723]; OIP5 (BioGRID) [PMID 33961781].
EPS8 interacts with PCM1 (IntAct/BioGRID/HPRD) [PMID 16189514]; PDE2A (BioGRID) [PMID 33087821]; PRNP (BioGRID) [PMID 36543142]; PROSER2 (BioGRID) [PMID 21988832]; RAC1 (BioGRID) [PMID 31871319]; RAC3 (BioGRID) [PMID 31871319]; RBX1 (DIP) [PMID 23314863]; RCAN3 (IntAct/BioGRID) [PMID 25814554]; RET (BioGRID) [PMID 16189514]; RFXAP (BioGRID) [PMID 21988832]; RHOB (BioGRID) [PMID 34079125]; RIGI (BioGRID) [PMID 32513696]; ROR1 (IntAct/BioGRID) [PMID 35384245]; RPS27A (DIP) [PMID 23314863]; RSPH14 (IntAct/BioGRID) [PMID 25814554]; RUNX1T1 (IntAct/BioGRID) [PMID 25416956]; SCRN3 (IntAct/BioGRID) [PMID 21988832]; SERPINA5 (IntAct/BioGRID) [PMID 25814554]; SF3B3 (BioGRID) [PMID 21988832]; SHB (BIND/BioGRID/HPRD) [PMID 7537362]; SHC1 (BioGRID/HPRD) [PMID 7791787]; SKP1 (DIP) [PMID 23314863]; SLC27A4 (BioGRID) [PMID 21988832]; SMARCE1 (IntAct/BioGRID) [PMID 25416956]; SOS1 (IntAct/BioGRID/HPRD) [PMID 10499589, 14565974, 16520382, 27629044, 35831314].
EPS8 interacts with SOX2 (IntAct/BioGRID) [PMID 23667531]; SRC (BioGRID/HPRD) [PMID 10395945]; TANK (IntAct/BioGRID) [PMID 30561431]; TDP2 (IntAct/BioGRID) [PMID 21988832]; TEX28 (IntAct/BioGRID/HPRD) [PMID 16189514]; TEX28P1 (IntAct/BioGRID/HPRD) [PMID 16189514]; TEX28P2 (IntAct/BioGRID/HPRD) [PMID 16189514]; TMEM51 (BioGRID) [PMID 33961781]; TPRN (BioGRID) [PMID 21988832]; TRIM67 (BioGRID) [PMID 36215168]; TYW3 (BioGRID) [PMID 33961781]; UBA52 (DIP) [PMID 23314863]; UBB (DIP) [PMID 23314863]; UBC (DIP) [PMID 23314863]; USP6NL (IntAct/HPRD) [PMID 8700527, 11099046]; XAGE2 (IntAct/BioGRID) [PMID 25814554]; XRCC6 (BioGRID) [PMID 21988832]; ZRANB1 (BioGRID) [PMID 35944360]; ZZZ3 (IntAct/BioGRID) [PMID 21988832].
EPS8 is in a complex with ABI1 (CORUM) [PMID 14565974]; SOS1 (CORUM) [PMID 14565974].